Organism: Mus musculus
Source: miEAA, miRTarBase mature

microRNAs (6):
- mmu-miR-34b-5p
- mmu-miR-124-3p
- mmu-miR-16-5p
- mmu-miR-181a-5p
- mmu-miR-34c-5p
- mmu-miR-199b-3p

microRNA set: Jag1
